# GO0009953 dorsal ventral pattern formation

Organism: Homo sapiens
Source: miEAA, miRWalk GO mature

microRNAs (39):
hsa-let-7a-5p, hsa-miR-326, hsa-miR-135a-5p, hsa-miR-196b-5p, hsa-miR-215-5p, hsa-miR-210-3p, hsa-miR-92a-3p, hsa-miR-181a-5p, hsa-miR-199a-5p, hsa-miR-192-5p, hsa-miR-135b-5p, hsa-miR-21-5p, hsa-miR-1-3p, hsa-miR-26b-5p, hsa-miR-124-3p, hsa-miR-186-5p, hsa-miR-106b-5p, hsa-miR-375-3p, hsa-miR-148a-3p, hsa-miR-324-5p, hsa-miR-769-3p, hsa-miR-125b-5p, hsa-miR-212-3p, hsa-miR-197-3p, hsa-miR-9-5p,
hsa-let-7b-5p, hsa-miR-335-5p, hsa-miR-100-5p, hsa-miR-744-5p, hsa-miR-132-3p, hsa-miR-27a-3p, hsa-miR-30d-5p, hsa-miR-590-3p, hsa-miR-155-5p, hsa-miR-484, hsa-miR-331-3p, hsa-let-7c-5p, hsa-miR-17-3p, hsa-miR-148b-3p
